Mesenchymal stem cell, Articular Cartilage
Homo sapiens, CellMarker 2.0

Cell Ontology: CL:0000134
Papers: Single-cell RNA-seq analysis reveals the progression of human osteoarthritis. Annals of the rheumatic diseases 2019 (PMID 30026257)
Tissue: Articular Cartilage
Condition: normal

Marker genes (3):
- ITGA11 (integrin subunit alpha 11): experiment (PMID 30026257)
- VCAM1 (vascular cell adhesion molecule 1): reported as CD106; experiment (PMID 30026257)
- MCAM (melanoma cell adhesion molecule): reported as CD146; experiment (PMID 30026257)
